# posterior uveitis

Organism: Homo sapiens
Source: Harmonizome dataset DISEASES Text-mining Gene-Disease Association Evidence Scores
Set type: disease
Association: gene-disease associations from automated text-mining of biomedical literature
Measurement: association by text-mining

Genes (51):
- SAG (S-antigen visual arrestin)
- RBP3 (retinol binding protein 3)
- CAPZB (capping actin protein of muscle Z-line subunit beta)
- HLA-B (major histocompatibility complex, class I, B)
- MRAP (melanocortin 2 receptor accessory protein)
- COTL1 (coactosin like F-actin binding protein 1)
- C4B (complement C4B (Chido/Rodgers blood group))
- CD4 (CD4 molecule)
- SERPINB9 (serpin family B member 9)
- BLTP1 (bridge-like lipid transfer protein family member 1)
- CAPN5 (calpain 5)
- HLA-E (major histocompatibility complex, class I, E)
- IK (IK cytokine)
- SRPRA (SRP receptor subunit alpha)
- HLA-C (major histocompatibility complex, class I, C)
- UCHL1 (ubiquitin C-terminal hydrolase L1)
- HLA-A (major histocompatibility complex, class I, A)
- IL1RN (interleukin 1 receptor antagonist)
- CD79A (CD79a molecule)
- PPA1 (inorganic pyrophosphatase 1)
- TNF (tumor necrosis factor)
- ACE (angiotensin I converting enzyme)
- TNFRSF1B (TNF receptor superfamily member 1B)
- CRYBB1 (crystallin beta B1)
- PRDX4 (peroxiredoxin 4)
- GJB6 (gap junction protein beta 6)
- ANXA3 (annexin A3)
- IL2RA (interleukin 2 receptor subunit alpha)
- TSPO (translocator protein)
- PDIA3 (protein disulfide isomerase family A member 3)
- GRB7 (growth factor receptor bound protein 7)
- ICAM1 (intercellular adhesion molecule 1)
- HSPA1B (heat shock protein family A (Hsp70) member 1B)
- MID2 (midline 2)
- NME1 (NME/NM23 nucleoside diphosphate kinase 1)
- IFNA1 (interferon alpha 1)
- PROCR (protein C receptor)
- AHR (aryl hydrocarbon receptor)
- CABIN1 (calcineurin binding protein 1)
- CD69 (CD69 molecule)
- HSPB1 (heat shock protein family B (small) member 1)
- CCR2 (C-C motif chemokine receptor 2)
- CFH (complement factor H)
- MOG (myelin oligodendrocyte glycoprotein)
- DHCR7 (7-dehydrocholesterol reductase)
- P4HB (prolyl 4-hydroxylase subunit beta)
- LYZ (lysozyme)
- VEGFA (vascular endothelial growth factor A)
- HSPA1A (heat shock protein family A (Hsp70) member 1A)
- CCNE1 (cyclin E1)
- VCAM1 (vascular cell adhesion molecule 1)
